# Artemether Metabolism Pathway

Organism: Rattus norvegicus
Source: PathWhiz, Enrichment Map gene sets
Note: members projected from human orthologs

Genes (3):
Cyp3a73, Ugt2b7, Ugt1a9

Identifier: PW000627
